# oogenesis

Organism: Bos taurus
Source: Gene Ontology annotations
Aspect: biological process
Evidence codes: IBA biological aspect of ancestor; IEA electronic annotation; ISS sequence or structural similarity

The complete process of formation and maturation of an ovum or female gamete from a primordial female germ cell. Examples of this process are found in Mus musculus and Drosophila melanogaster.

Genes annotated directly (3):
- HORMAD1 (HORMA domain containing 1): involved in, ISS; IEA
- MARF1 (meiosis regulator and mRNA stability factor 1): involved in, ISS
- PTN (pleiotrophin): involved in, ISS

Genes annotated directly: involved in, IBA (4):
NANOS3, NANOS2, PLD6, MEI4

Genes annotated directly: involved in, IEA (8):
- C10H14orf39 (chromosome 10 C14orf39 homolog)
- IHO1 (interactor of HORMAD1 1)
- KAT8 (lysine acetyltransferase 8)
- KMT2D (lysine methyltransferase 2D)
- PIWIL2 (piwi like RNA-mediated gene silencing 2)
- RBM46 (RNA binding motif protein 46)
- REC114 (REC114 meiotic recombination protein)
- TRIP13 (thyroid hormone receptor interactor 13)

Further genes annotated to more specific terms (24):
- PTGS2 (prostaglandin-endoperoxide synthase 2)
- ZP3 (zona pellucida glycoprotein 3)
- TDRD6 (tudor domain containing 6)
- MOS (MOS proto-oncogene, serine/threonine kinase)
- DCAF13 (DDB1 and CUL4 associated factor 13)
- TDRD5 (tudor domain containing 5)
- BMPR1B (bone morphogenetic protein receptor type 1B)
- A0AAA9T7D1
- NPPC (natriuretic peptide C)
- WASHC5 (WASH complex subunit 5)
- EDN1 (endothelin 1)
- ZAR1L (zygote arrest 1 like)
- EDNRA (endothelin receptor type A)
- A0A3Q1MGV5
- RAB24 (RAB24, member RAS oncogene family)
- MEIOC (meiosis specific with coiled-coil domain)
- PABPC1L (poly(A) binding protein cytoplasmic 1 like)
- YTHDF2 (YTH N6-methyladenosine RNA binding protein F2)
- LOC100126230 (JY-1)
- NPM2 (nucleophosmin/nucleoplasmin 2)
- TDRD1 (tudor domain containing 1)
- TDRD7 (tudor domain containing 7)
- TDRKH (tudor and KH domain containing)
- PGRMC1 (progesterone receptor membrane component 1)

Identifier: GO:0048477
Synonyms: ovum development
Parent terms: is a germ cell development; is a female gamete generation
Child terms with annotated genes: oocyte differentiation (23); mammalian oogenesis stage (4); egg coat formation (1)
